# phosphatidylinositol-3-phosphate biosynthetic process

Organism: Xenopus tropicalis
Source: Gene Ontology annotations
Aspect: biological process
Evidence codes: IBA biological aspect of ancestor; IEA electronic annotation

The chemical reactions and pathways resulting in the formation of phosphatidylinositol-3-phosphate, a phosphatidylinositol monophosphate carrying the phosphate group at the 3-position.

Genes annotated directly (2):
- pik3c3 (phosphatidylinositol 3-kinase catalytic subunit type 3): acts upstream of or within, IEA | involved in, IBA
- uvrag (UV radiation resistance associated): acts upstream of or within, IEA

Genes annotated directly: involved in, IBA (6):
pik3c2a pik3cb pik3cg pik3c2b pik3ca pik3c2g

Identifier: GO:0036092
Synonyms: phosphatidylinositol-3-phosphate anabolism; phosphatidylinositol-3-phosphate biosynthesis; phosphatidylinositol-3-phosphate formation; phosphatidylinositol-3-phosphate synthesis; PI(3)P biosynthesis; PtdIns3P biosynthesis
Parent terms: is a phosphatidylinositol phosphate biosynthetic process
